Set: AK1
Species: Homo sapiens
Database: Harmonizome dataset Pathway Commons Protein-Protein Interactions
Description: adenylate kinase 1. Adenylate kinase is an enzyme involved in regulating the adenine nucleotide composition within a cell by catalyzing the reversible transfer of phosphate group among adinine nucleotides. Three isozymes of adenylate kinase have been identified in vertebrates, adenylate isozyme 1 (AK1), 2 (AK2) and 3 (AK3). AK1 is found in the cytosol of skeletal muscle, brain and erythrocytes, whereas AK2 and AK3 are found in the mitochondria of other tissues including liver and heart. AK1 was identified because of its association with a rare genetic disorder causing nonspherocytic hemolytic anemia where a mutation in the AK1 gene was found to reduce the catalytic activity of the enzyme. [provided by RefSeq, Jul 2008] (NCBI Entrez Gene Database, 203)
Link: http://www.ncbi.nlm.nih.gov/gene/203
Set type: interacting protein
Association: protein-protein associations from low-throughput or high-throughput protein-protein interaction data
Measurement: association by data aggregation

Genes (9):
TERF1 TERF2IP IDH1 APP FHL2 KMT2C UBC TINF2 TRIM63
